PD178835
Homo sapiens, Probes & Drugs

Targets (4):
- MIF (macrophage migration inhibitory factor): biochemical pActivity 5.99
- TGR: biochemical pActivity 5.5
- RAB9A (RAB9A, member RAS oncogene family): biochemical pActivity 5.5
- NPSR1 (neuropeptide S receptor 1): biochemical pActivity 4.6
